Organism: Homo sapiens
Source: Enrichr library Virus-Host PPI P-HIPSTer 2020
Set type: human proteins that interact, or are predicted to interact, with a virus or viral protein
Resource: http://phipster.org/

Genes (36):
PFAS, PKM, YWHAZ, SFN, TK1, YWHAG, CSNK2A1, UBD, YWHAE, SQSTM1, NPM1, CDK2, YWHAQ, TARS1, YWHAB, STAT3, CFTR, DYNLL1, GRB2, EGFR, SUMO2, B2M, VCP, PSMC6, APP,
FN1, DYNC1H1, TAP2, NDUFA9, ARHGEF4, ELAVL1, PSMC4, RUVBL1, YWHAH, SRC, STAT1

Set: Cyclovirus VN replication-association protein
